cardiac right ventricle morphogenesis
Homo sapiens, Harmonizome dataset GO Biological Process Annotations 2023

The process in which the right cardiac ventricle is generated and organized. (Gene Ontology, GO_0003215)

Link: http://amigo.geneontology.org/amigo/term/GO_0003215
Set type: biological process
Association: gene-biological process associations from curated gene annotations
Measurement: association by literature curation

Genes (13):
- BMP4 (bone morphogenetic protein 4)
- BMPR1A (bone morphogenetic protein receptor type 1A)
- GATA3 (GATA binding protein 3)
- GATA4 (GATA binding protein 4)
- HAND1 (heart and neural crest derivatives expressed 1)
- HEY2 (hes related family bHLH transcription factor with YRPW motif 2)
- ISL1 (ISL LIM homeobox 1)
- JAG1 (jagged canonical Notch ligand 1)
- NKX2-5 (NK2 homeobox 5)
- SOX4 (SRY-box transcription factor 4)
- TBX20 (T-box transcription factor 20)
- TGFB2 (transforming growth factor beta 2)
- ZFPM2 (zinc finger protein, FOG family member 2)
